Gene set: HDAC4
Species: Homo sapiens
Database: Harmonizome dataset Hub Proteins Protein-Protein Interactions
Description: histone deacetylase 4. Histones play a critical role in transcriptional regulation, cell cycle progression, and developmental events. Histone acetylation/deacetylation alters chromosome structure and affects transcription factor access to DNA. The protein encoded by this gene belongs to class II of the histone deacetylase/acuc/apha family. It possesses histone deacetylase activity and represses transcription when tethered to a promoter. This protein does not bind DNA directly, but through transcription factors MEF2C and MEF2D. It seems to interact in a multiprotein complex with RbAp48 and HDAC3. [provided by RefSeq, Jul 2008] (NCBI Entrez Gene Database, 9759)
Link: http://www.ncbi.nlm.nih.gov/gene/9759
Set type: hub protein
Association: protein-hub protein associations from aggregated protein-protein interaction data
Measurement: association by data aggregation

Genes (124):
ACTA1, AHRR, ANKRA2, ANKRD11, AR, ATF2, ATRX, ATXN1, BCL6, BCOR, BCORL1, BRMS1, CACNA1C, CAMK1, CAMK2D, CAMK4, CBX5, CDK5, CDKN1A, CEBPD, CIITA, CSRP3, CTBP1, CTNNB1, DNAJB5,
DNAJB6, DNAJB8, EDAR, ESCO2, ESR1, FOXP3, GATA1, GATA3, GCM1, GNB1, GSK3B, H4C1, HDAC3, HDAC4, HDAC5, HDAC7, HDAC9, HIC1, HIF1A, HNF4A, IFRD1, IKZF1, IKZF2, IKZF3, IKZF4,
LCOR, LZTR1, MAP1S, MAP3K7, MAPK1, MAPK3, MARK2, MARK3, MECOM, MEF2A, MEF2B, MEF2C, MEF2D, MEGF10, MORC2, NACC1, NARS1, NCF4, NCOR1, NCOR2, NFKB2, NFKBIA, NFKBIE, NFYB, NPPB,
NR1H2, NR2C1, NR2C2, NUP155, NUP214, PPARD, PPARG, PPP2CA, PRKN, PTPA, RANBP2, RARA, RBBP4, REST, REV3L, RFX5, RFXANK, RFXAP, RPS6KA3, RUNX2, RUNX3, RUVBL2, RXRA, SENP1, SFN,
SIN3A, SIRT1, SMAD3, SP1, SRF, SS18L1, STAT3, SUMO1, SUMO2, SUV39H1, SYK, TNFRSF14, TP53BP1, UBE2I, YWHAB, YWHAE, YWHAG, YWHAH, YWHAQ, YWHAZ, YY1, ZBTB16, ZNF148, ZNF354A
